Organism: Drosophila melanogaster
Source: FlyBase phenotype annotations (phenotypic class, or the anatomical structure affected)

Genes whose perturbation gives this phenotype (1):
- w (white): w<c507> PMID:10628988

Phenotype: main segment of Malpighian tubule
Third most distal segment of the Malpighian tubule. It is involved in secretion (Dow et al., 1994).
Identifier: FBbt:00005792
Parent terms: is a Malpighian tubule segment
